# response to quercetin

Organism: Homo sapiens
Source: Gene Ontology annotations
Aspect: biological process
Evidence codes: IEA electronic annotation

Any process that results in a change in state or activity of a cell or an organism (in terms of movement, secretion, enzyme production, gene expression, etc.) as a result of a quercetin stimulus.

Genes annotated directly (1):
- TNF (tumor necrosis factor): involved in, IEA

Identifier: GO:1905235
Parent terms: is a response to flavonoid
